# transcription factor AP-1 complex

Organism: Drosophila melanogaster
Source: Gene Ontology annotations
Aspect: cellular component
Evidence codes: IPI physical interaction

A heterodimeric transcription factor complex composed of proteins from the c-Fos, c-Jun, activating transcription factor (ATF) or JDP families. The subunits contain a basic leucine zipper (bZIP) domain that is essential for dimerization and DNA binding. Jun-Fos heterodimers bind preferentially to a heptamer consensus sequence (TPA responsive element (TRE)), whereas Jun-ATF dimers bind the cyclic AMP responsive element (CRE) to regulate transcription of target genes.

Genes annotated directly (2):
- Jra (Jun-related antigen): part of, IPI with kay PMID:2116361
- kay (kayak): part of, IPI with Jra PMID:2116361

Identifier: GO:0035976
Synonyms: Activating protein 1 complex; AP-1 complex; AP1 complex; transcription factor AP1 complex
Parent terms: is a RNA polymerase II transcription regulator complex
